HP_REPEATED_IMPLANTATION_FAILURE
Homo sapiens, MSigDB 2026.2.Hs, Human Phenotype Ontology

Repeated implantation failure. Repeated implantation failure refers to a situation in which embryos of good quality fail to implant following several in vitro fertilization (IVF) treatment cycles. [PMID:22976427, PMID:25473625]

Exact source: HP:0033712

Members (7):
TUBA1C NLRP7 IQCN ZFP36L2 PABPC1L TUBA4A REC114
